Organism: Homo sapiens
Source: Enrichr library Rummagene signatures
Set type: gene sets mined from supplementary tables of open-access papers
Resource: https://rummagene.com/

Labelled up (97):
ACOX2, ALDH1A1, ALOX15B, ANGPT2, APOC1, AVP, CABCOCO1, CASP12, CATSPERT, CCDC152, CCDC81, CFAP44, CMYA5, CNKSR1, CRHBP, CRISP2, CYP26C1, DHX32, FGF7, FOXD4, FOXD4L1, FOXD4L3, FOXD4L4, FOXD4L5, FOXD4L6,
FOXR1, FRRS1L, GPR75, GRIK2, HORMAD2, HTRA4, IFI44L, IL2, KCNE4, KLHL31, KRTCAP3, L1TD1, LOXL1, MARCHF11, MFSD6L, MTMR7, MTNR1A, MTNR1B, MYCT1, NNAT, NRIP2, OR1B1, OR2L2, OR2L3, OR2L5,
OR2L8, OR4K1, OXT, PATE2, PCDHAC1, PCDHGA6, PCDHGA8, PCDHGB5, PDZRN3, PRR23A, PRR23B, PRR23C, PRSS50, PSMA8, REP15, RHCE, RHD, RSPH10B, RSPH10B2, SCG5, SCGN, SIAH3, SLC25A2, SLC38A4, SLC51A,
SPACA1, TAGLN, TEK, TFAP2E, TMEM204, TMPRSS12, TVP23A, UNC5D, UPB1, VWF, ZNF107, ZNF208, ZNF454, ZNF486, ZNF506, ZNF679, ZNF722, ZNF729, ZNF735, ZNF880, ZNF91, ZNF99

Gene set: PMC5838208-12539 2018 285 MOESM1 ESM.xlsx-TSS regions-At Least High Up Methylated TSS Regions
Study: PMC5838208
